Organism: Mus musculus
Source: Alliance of Genome Resources disease annotations
Evidence codes: IEA electronic annotation

Associated genes (1):
- Cep55 (centrosomal protein 55): implicated via orthology, IEA based on CEP55 (Hsa), cep55l (Dre)

Disease: multinucleated neurons, anhydramnios, renal dysplasia, cerebellar hypoplasia and hydranencephaly
A syndrome that is characterized by severe hydranencephaly with almost complete absence of the cerebral hemispheres, which are replaced by fluid, relative preservation of the posterior fossa structures, and renal dysplasia or agenesis and has material basis in autosomal recessive homozygous mutation in the CEP55 gene on chromosome 10q23.
Identifier: DOID:0080327
Synonyms: hydranencephaly with renal aplasia-dysplasia; MARCH; MULTINUCLEATED NEURONS-ANHYDRAMNIOS-RENAL DYSPLASIA-CEREBELLAR HYPOPLASIA-HYDRANENCEPHALY SYNDROME
Parent terms: is a autosomal recessive disease; is a syndrome; is a hydranencephaly; is a kidney disease
